# agranulocytosis

Organism: Homo sapiens
Source: Harmonizome dataset GWASdb SNP-Disease Associations
Set type: disease
Association: gene-disease associations by manual GWAS curation
Measurement: genetic association by data aggregation from genome-wide association and other genetic association studies

Genes (376):
DNAAF9, FGD6, ARHGAP44, TNFRSF1A, EBF1, DAB2IP, LRRC8B, PRTG, SLC13A1, GPC5, MATN2, SPEF2, ESRRG, PDE4D, SCARA5, ZNF536, HS3ST2, FTCDNL1, ULK3, OSBP2, LRIG1, LOC100129620, ALPK3, ARHGAP18, ADAMTS18,
FLNB, WLS, CRYL1, GAS7, ATP6V1G3, CSMD1, DENND1C, ERGIC1, KAZN, VAV3, NCOR2, CHODL, AKNAD1, ALPL, MACC1, GRM7, ANK3, TOM1, PRKN, CNTNAP2, CNTNAP5, CASC15, MIR100HG, PCSK6, CTNNA2,
ADAM23, LHPP, PLCG2, ASTN2, LDLRAD3, PTBP3, ZNF486, C12orf42, DACH1, SYN3, ARHGEF28, SHLD1, TNS1, BMPER, TMEM131L, RDH10, C13orf42, VEPH1, MAPK4, GPR158, ARMC9, DOK6, TACR3, CCSER1, COL4A2,
BEST3, SLIT3, CELF3, KCNMB2, LARGE1, POLE4, UTP6, SPTLC3, RBMS1, SPAG16, TEX2, ZNF365, TRHDE, TRPV4, ARB2A, RASSF5, SPATA13, TECPR1, CDH4, GAS2, LOC100287651, AGBL4, ACOXL, ME3, TMCO4,
ERC1, C9orf153, THSD4, SLC30A6, NLRC4, PTPRE, PRKCZ, IKZF1, AGAP1, NAV1, TNS3, MSH3, RD3, ATF3, PTPRD, RABGAP1L, TEKTL1, LCP1, ZNF473, ABCA10, RNF220, FOXJ3, INSC, CDH13, SORBS2,
ITGAL, PDZD2, SLC8A1, CSMD2, WWOX, GPX6, SNX7, ESR1, ZNF91, ITGB5, CCDC3, ZDHHC2, ARHGEF10, LOC100128988, FHDC1, ZFP3, XYLT1, DLG2, SHCBP1, FOXN3, SFMBT2, IRAK2, EYS, NCKAP5, BSPRY,
LINC01551, TRPV2, OR52E4, LRRC4C, PCDH15, CDHR2, FSTL5, IQGAP2, CENPO, CLDN10, MB21D2, COL14A1, N4BP1, ANKIB1, TMEM221, ROBO2, NKAIN2, PPP2R2B, KCNH6, CA10, DNMT3A, KHDRBS3, ABCC3, ARHGAP15, PREX2,
MICU1, MDN1, ALPK2, THSD7A, PCDH9, RGS22, RTN4RL1, EIF4E3, CRIM1, AAA1, BCAS3, MCPH1, PCP4, SNRNP70, TMEM132C, THRB, AKAP9, DIAPH3, LRRC66, ASB2, SHISA9, SCAMP2, LOC339166, NRROS, LAMA2,
KCNQ5, ARHGEF18, GPX5, IFI44L, PPAT, NHERF1, VWF, GFRA1, ACTR3, TYR, PRMT8, PLCB1, STXBP5, TNFRSF18, FAM162A, DIRC3, NAV2, ASIC2, MCOLN2, SLC29A1, CPQ, CDCA7L, COX7B2, TACR1, TAF1B,
PTPRN2, TNRC18, CHMP2B, BRD2, DCC, VRK3, RGSL1, TRAPPC8, C10orf90, EPS8L2, PKHD1, DLGAP1, PLEKHD1, EPHA4, SOX2-OT, WDFY4, PREP, C9orf72, NUP93, FGF1, LINC02389, KAT6B, TBC1D22A, ADGRA2, COPZ1,
LBP, MAML2, FGD4, DDAH1, TENM2, CPA6, SGCZ, CTIF, PRUNE2, NAT9, HS6ST3, GRIK2, TMPRSS4, RBFOX3, KCNB2, WNT7A, CSF1R, ABCG1, AKAP6, TRPM8, ZNF582, MYRIP, LOC100128554, NALF1, KYNU,
MTPAP, ZNF608, ADCY10, MMP14, MRPL14, TAF8, ATXN3, GPC6, RASGRP1, STPG4, EOGT, AKAP13, RAMP1, MDH1, TNR, GABRB3, PPP2R2C, GRK5, RDX, LIPC, ANO2, RORC, PDGFC, CBY2, ANKFN1,
DSCAM, GNA14, ARID1B, BTRC, CRBN, NTRK3, HECW1, PHF24, DISC1, HK1, SETX, GFRA2, RFX2, DNAH5, SORCS2, SDK2, PREPL, SAXO1, JAKMIP1, RPGRIP1, FCAMR, DNAH14, PKN1, GABRA4, CRHR1,
FAM219B, MPI, FAM13C, LOC284395, MORN1, SLC39A11, RIMBP2, DENND1A, SGCB, ARHGAP17, NRDC, PLEKHA8P1, FOXH1, ZFTRAF1, BLK, USP28, DPYD, TRIM21, MCU, PDE1C, PRTFDC1, NRCAM, WNT3, MYOM2, PEBP4,
PPFIA2, EFCAB13, TMEM229B, PAFAH1B1, GLRA3, ABCC4, NCOA4, TSPAN5, PSD3, DNMT3B, C10orf88, PLSCR4, TNNT3, RCVRN, UGT1A1, CPNE8, CNTN5, EGFR, KCNJ3, LPCAT1, RORA, DPEP1, SBF2, RMDN2, POU6F2,
ATRN

Link: http://jjwanglab.org/gwasdb/gwasdb2/gwasdb2/go_trait/DOID:12987
